Organism: Candida albicans SC5314
Source: Gene Ontology annotations
Aspect: molecular function
Evidence codes: IBA biological aspect of ancestor; IEA electronic annotation

Genes annotated directly (2):
- MPH1 (3'-5' DNA helicase): enables, IEA; IBA
- SGS1 (ATP-dependent DNA helicase): enables, IBA

GO term: four-way junction helicase activity
Unwinding a DNA helix of DNA containing four-way junctions, including Holliday junctions, driven by ATP hydrolysis.
Identifier: GO:0009378
Synonyms: ATP-dependent four-way junction DNA helicase activity; ATP-dependent four-way junction helicase activity
Parent terms: is a DNA helicase activity
